Organism: Homo sapiens
Source: TISSUES (Jensen lab), knowledge channel; confidence from 1 to 5
Aspect: BrendaTissueOBO

Genes annotated directly: confidence 4, UniProtKB-RC (3755):
A8K613_HUMAN AACS AANAT AATF ABCA12 ABCA5 ABCA8 ABCB5 ABCC10 ABCC11 ABCC12 ABHD1 ABHD12 ABHD15 ABHD2 ABRAXAS1 ABT1 ACACA ACAD10 ACBD5 ACE ACE2 ACKR3 ACOT9 ACP4
ACR ACRV1 ACSBG1 ACSBG2 ACSL1 ACSL4 ACSL6 ACSS1 ACTL6A ACTL7A ACTL7B ACTL8 ACTL9 ACTR1A ACTR1B ACTR8 ACTRT1 ACTRT2 ACVR2A ACYP1 ADAD1 ADAD2 ADAM11 ADAM18 ADAM2
ADAM20 ADAM21 ADAM29 ADAM30 ADAM32 ADAM33 ADAM7 ADAMTS13 ADAMTSL5 ADARB1 ADCY10 ADCY5 ADCYAP1 ADCYAP1R1 ADD1 ADGB ADGRA2 ADGRF2P ADGRF4 ADH1B ADK ADNP2 ADO ADORA3 ADPGK
ADPRM ADRA2A ADSS1 AFF2 AFF3 AFG2A AGBL2 AGBL3 AGBL5 AGFG1 AGPAT3 AGXT2 AHCTF1 AHCY AHCYL1 AHI1 AHNAK2 AIDA AJUBA AK4 AK7 AK8 AK9 AKAP1 AKAP12
AKAP13 AKAP14 AKAP3 AKAP4 AKAP8 AKNAD1 AKR1B15 AKR1E2 AKT3 AL117481 ALDH1A2 ALDH1B1 ALDH3A2 ALDH5A1 ALDH9A1 ALDOA ALG13 ALKBH2 ALKBH6 ALKBH7 ALMS1 AMBRA1 AMHR2 AMOTL1 AMPD2
AMPD3 AMPQ_HUMAN ANAPC11 ANAPC4 ANAPC7 ANGEL1 ANHX ANKAR ANKEF1 ANKIB1 ANKLE2 ANKMY1 ANKRD12 ANKRD13A ANKRD13B ANKRD20A1 ANKRD26 ANKRD27 ANKRD28 ANKRD34A ANKRD37 ANKRD49 ANKRD6 ANKRD7 ANLN
ANO1 ANO10 ANO6 ANP32B AOPEP AP1M2 AP2A2 AP2B1 AP3M2 AP4E1 AP5S1 APLF APLP2 APMAP APOA1 APOBEC4 APOL3 APOLD1 APPBP2 AQP5 AQP8 AREL1 ARFGAP1 ARFGAP2 ARFGAP3
ARFGEF1 ARFIP2 ARG2 ARGLU1 ARHGAP11A ARHGAP11B ARHGAP12 ARHGAP19 ARHGAP20 ARHGAP22 ARHGAP30 ARHGAP33 ARHGAP36 ARHGAP42 ARHGAP44 ARHGAP45 ARHGAP5 ARHGEF10 ARHGEF26 ARHGEF3 ARHGEF39 ARHGEF40 ARHGEF6 ARHGEF7 ARID2
ARID3B ARID4B ARIH2OS ARL1 ARL13A ARL15 ARL4C ARL6 ARL8B ARMC12 ARMC3 ARMCX3 ARMCX4 ARMH4 ARNT ARPP21 ARRB2 ARRDC4 ARSA ARSB ARSD ARSK ART3 ART5 ARV1
ASAH1 ASAP3 ASB14 ASB17 ASB5 ASB7 ASB9 ASCC3 ASF1B ASIC3 ASMTL ASNS ASPG ASPSCR1 ASRGL1 ASXL1 ASXL2 ASXL3 ASZ1 ATAD2 ATE1 ATF7IP2 ATG10 ATG16L1 ATG4A
ATG4B ATG4C ATG7 ATG9A ATIC ATL2 ATL3 ATP10A ATP11B ATP11C ATP1A4 ATP5F1A ATP5IF1 ATP5PO ATP6AP1 ATP6V0A1 ATP6V1E2 ATP8A2 ATP8B2 ATP8B3 ATP9B ATPAF1 ATPSCKMT ATRIP ATXN2L
ATXN7 AUH AURKC AZIN2 B2R5R8_HUMAN B2RA73_HUMAN B3GALNT2 B3GLCT B3GNT2 B4DIM8_HUMAN B4DLE8_HUMAN B4GALNT2 B4GALNT3 B4GALT1 BAG2 BAG3 BAGE5 BAHD1 BANF2 BAP1 BARHL1 BAZ1A BAZ2A BAZ2B BBC3
BBIP1 BBOF1 BBS4 BBS5 BBX BCAR1 BCAR3 BCKDHB BCL2 BCL2L13 BCLAF1 BDP1 BIRC2 BIRC8 BLOC1S3 BLTP1 BLTP2 BLZF1 BMP2K BMP8B BMPR1A BOD1 BOD1L1 BOD1L2 BOLL
BPIFA3 BPIFB1 BPIFB2 BPNT2 BRAF BRAP BRAT1 BRCA1 BRD4 BRD8 BRDT BRF1 BRME1 BRMS1 BRS3 BRSK1 BTBD1 BTBD6 BTBD7 BTBD9 BTG4 BTRC BUB1 BUB3 C10orf90
C16orf46 C16orf78 C18orf32 C18orf54 C19orf18 C1orf159 C1orf198 C1orf56 C1QTNF6 C1QTNF7 C1QTNF9 C1QTNF9B C20orf141 C2CD2 C2CD3 C2orf66 C2orf69 C3orf38 C9orf57 C9orf72 C9orf78 CAB39 CABIN1 CABLES1 CABS1
CABYR CACHD1 CACNA1H CACUL1 CACYBP CADPS2 CALCOCO1 CALHM6 CALR3 CAMK2B CAMP_HUMAN CAMSAP1 CAMSAP3 CAND1 CAND2 CAPG CAPN11 CAPS2 CAPSL CAPZA3 CARF CARS1 CASC3 CASKIN2 CASP1
CASP4 CAST CATSPER1 CATSPER2 CATSPERD CATSPERE CATSPERG CBLB CBLL1 CBLL2 CBY2 CC2D1B CCAR2 CCDC110 CCDC116 CCDC126 CCDC13 CCDC136 CCDC14 CCDC146 CCDC180 CCDC181 CCDC38 CCDC39 CCDC40
CCDC59 CCDC6 CCDC62 CCDC70 CCDC81 CCDC86 CCDC87 CCDC88A CCDC90B CCDC91 CCDC92 CCDC93 CCDC9B CCIN CCNA1 CCNB2 CCNB3 CCNI CCNL1 CCNL2 CCNY CCNYL1 CCP110 CCRL2 CCT2
CCT5 CCT6B CCZ1 CCZ1B CD2BP2 CD300LG CD46 CDADC1 CDC14B CDC20 CDC25B CDC25C CDC42BPA CDC42EP3 CDC42EP4 CDC50A CDC50CP CDC7 CDCA2 CDCA3 CDH12 CDH13 CDH2 CDH24 CDH3
CDHR1 CDIP1 CDIPT CDK10 CDK12 CDK14 CDK15 CDK16 CDK17 CDK19 CDK2AP1 CDK5 CDK5RAP2 CDK8 CDKAL1 CDKL3 CDKN2AIP CDNF CDR2 CDY1 CDY1B CDY2A CDY2B CDYL CEACAM19
CEACAM21 CEBPZ CELF1 CEND1 CENPC CENPI CENPU CEP104 CEP112 CEP120 CEP128 CEP135 CEP152 CEP164 CEP170 CEP19 CEP192 CEP290 CEP43 CEP44 CEP70 CEP76 CEP85 CEP85L CEP95
CEP97 CERS3 CES2 CETN1 CETN3 CFAP221 CFAP263 CFAP43 CFAP45 CFAP46 CFAP52 CFAP53 CFAP54 CFAP58 CFAP65 CFAP70 CFAP74 CFAP91 CFD CFH CFL1 CGAS CGGBP1 CGREF1 CHCHD4
CHD5 CHDH CHEK1 CHFR CHIC1 CHKA CHMP4B CHMP7 CHPF CHPT1 CHST9 CHTF8 CHURC1-FNTB CIAPIN1 CIB4 CILP CIMAP1A CIMAP3 CIMIP2A CIP2A CIPC CIRSR CIZ1 CKAP2 CKAP2L
CLASP1 CLASP2 CLCN2 CLCN3 CLDN12 CLDN14 CLDND2 CLEC10A CLEC12B CLEC1B CLEC2D CLEC4M CLGN CLMN CLN3 CLPB CLPX CLTC CLTCL1 CLU CLUH CMPK2 CMTM1 CMTM2 CMTR1
CMTR2 CNBD2 CNEP1R1 CNKSR2 CNN1 CNNM1 CNNM3 CNOT1 CNOT10 CNOT12 CNOT2 CNOT4 CNOT6L CNOT7 CNOT8 CNST CNTD1 CNTN3 CNTN4 CNTROB COA6 COBL COG2 COG4 COG5
COL13A1 COL23A1 COL6A5 COMMD4 COP1 COPB1 COPB2 COPE COPS7B COQ9 COTL1 COX6A1 COX6B2 COXFA4L3 CPD CPEB3 CPLANE1 CPS1 CPSF2 CPXCR1 CPXM2 CRAMP1 CRCP CREB1 CREBRF
CREM CRISP2 CRISPLD1 CRISPLD2 CRY1 CRY2 CRYBG3 CRYGB CRYGD CRYZ CRYZL1 CSE1L CSMD3 CSNK1A1L CSNK1G2 CSNK1G3 CSPP1 CSRP3 CST8 CST9L CSTF1 CSTF2T CSTL1 CT83 CTAGE1
CTAGE4 CTAGE8 CTCFL CTNNA2 CTNNBL1 CTNND1 CTNS CTPS1 CTPS2 CTSF CTSS CTTN CUL3 CUL4B CUL5 CUL7 CUL9 CWC22 CXCL16 CXCR3 CXorf66 CXXC1 CYB561 CYB5B CYB5R1
CYB5R2 CYB5R3 CYB5R4 CYLC1 CYLC2 CYP11A1 CYP27C1 CYP39A1 CYS1 CYTH1 CYTH2 CYTIP DAGLB DALRD3 DAOA DAP3 DARS2 DAW1 DAZ1 DAZ2 DAZ3 DAZ4 DAZAP1 DAZAP2 DAZL
DBF4 DBN1 DCAF1 DCAF11 DCAF12 DCAF13 DCAF15 DCAF16 DCAF4 DCAF6 DCDC1 DCP1B DCST1 DCST2 DCTD DCTN4 DCXR DDAH1 DDHD1 DDHD2 DDI1 DDIAS DDX10 DDX11 DDX19B
DDX20 DDX24 DDX25 DDX28 DDX3Y DDX4 DDX43 DDX53 DDX55 DECR2 DEDD DEFB106A DEFB106B DEFB107A DEFB107B DEFB108B DEFB118 DEFB119 DEFB121 DEFB123 DEFB124 DEFB125 DEFB126 DEFB127 DEFB128
DEFB129 DEFB132 DEK DENND1B DENND2B DENND2C DENND5B DENND6A DENND6B DEPDC5 DEPDC7 DERL3 DEUP1 DGAT2 DGCR8 DGKD DGKH DHCR24 DHCR7 DHDDS DHODH DHRS1 DHRSX DHX29 DHX32
DHX33 DHX36 DHX40 DHX57 DIAPH3 DIDO1 DIO2 DIPK1C DIPK2A DIS3 DIS3L2 DISP1 DKK2 DKKL1 DLEC1 DLGAP1 DLGAP2 DMAC1 DMAC2 DMC1 DMD DMRT1 DMRT2 DMRT3 DMRTA1
DMRTA2 DMRTB1 DMRTC1 DMRTC2 DMTF1 DNAAF1 DNAAF11 DNAAF3 DNAAF6 DNAH1 DNAH10 DNAH11 DNAH17 DNAH2 DNAH3 DNAH5 DNAH7 DNAH8 DNAI1 DNAI2 DNAI4 DNAJA1 DNAJA4 DNAJB1 DNAJB12
DNAJB13 DNAJB14 DNAJB6 DNAJB8 DNAJC10 DNAJC15 DNAJC16 DNAJC27 DNAJC5B DNAJC5G DNAL4 DNHD1 DNLZ DNMT3A DNMT3B DNTT DNTTIP2 DOCK11 DOCK8 DONSON DPEP2 DPEP3 DPP8 DPPA3 DPPA4
DPT DPY19L1 DPY19L2 DPYSL2 DR1 DRC1 DRC11 DRC4 DRC7 DRC8 DRC9 DRG1 DSE DSG1 DSG4 DSN1 DSTN DTL DUSP10 DUSP15 DUSP19 DUSP28 DUSP4 DUSP7 DYM
DYNC1I2 DYNC1LI2 DYNC2H1 DYNC2LI1 DYNLRB1 DYNLRB2 DYNLT1 DYRK1B DYRK4 DZANK1 DZIP1 DZIP1L DZIP3 E2F7 E2F8 E9PME8_HUMAN EARS2 EBF1 ECD ECM1 ECM2 ECT2 EDC4 EDEM1 EDEM3
EDNRA EDRF1 EEF1E1 EEF1G EFCAB10 EFCAB12 EFCAB13 EFCAB3 EFCAB5 EFCAB6 EFHB EFHC2 EFHD2 EFNB3 EFR3A EGFLAM EGLN2 EGR2 EGR3 EHMT1 EID3 EIF2AK3 EIF2AK4 EIF2B3 EIF2B4
EIF2S3B EIF3A EIF3L EIF4B EIF4E EIF4ENIF1 EIF4G3 EIF5 EIF5AL1 EIF5B ELAVL2 ELL2 ELMO1 ELMO2 ELMOD2 ELOA2 ELOVL2 ELOVL5 ELP2 ELP4 EMC1 EMC10 EMILIN3 EML3 EML5
EML6 EMSY ENAH ENGASE ENKUR ENOX1 ENPP2 ENPP6 ENSA EP400 EPB41L5 EPC1 EPC2 EPHA10 EPHA6 EPHX1 EPPIN EPPIN-WFDC6 EPPK1 EPRS1 EPS8 EQTN ERAP1 ERCC2 ERCC6L2
ERFE ERG ERGIC1 ERI1 ERI2 ERLIN2 ERLN ERMARD ERMP1 ERN1 ERO1B ERP29 ERRFI1 ERVW-1 ESCO2 ESPN ESR2 ESRRB ESYT3 ETF1 ETFBKMT ETNK2 ETV2 ETV5 ETV6
EXD1 EXO1 EXOC1 EXOC3L2 EXOC4 EXTL3 EYA4 EZH2 F8WCA3_HUMAN FAF1 FAHD2B FAIM FAM107B FAM111A FAM131A FAM133B FAM13B FAM163A FAM170A FAM184A FAM186B FAM187B FAM194C FAM209A FAM209B
FAM20A FAM220A FAM241B FAM53A FAM76B FAM81B FAM8A1 FAM9B FAM9C FANCB FANCE FANCM FANK1 FAR2 FARP2 FARSA FARSB FASTK FAT2 FATE1 FBF1 FBH1 FBLIM1 FBXL19 FBXL22
FBXL5 FBXL7 FBXO11 FBXO15 FBXO21 FBXO24 FBXO31 FBXO33 FBXO38 FBXO4 FBXO7 FBXO9 FBXW5 FCGR2A FDXR FECH FEM1C FER FEZ2 FEZF1 FGD4 FGD5 FGF22 FGFR1 FHL1
FHL5 FHOD3 FIGNL1 FIMP1 FIP1L1 FITM2 FKBP5 FLACC1 FLT3 FLYWCH1 FMNL3 FMO5 FMR1NB FNBP4 FNDC1 FNDC3A FNDC3B FNDC7 FNDC8 FNTB FOXA1 FOXD4 FOXD4L1 FOXJ1 FOXM1
FOXP1 FRAT1 FREM1 FRK FRMD1 FRMD4B FRMD8 FRMPD1 FRYL FSAF1 FSCB FSCN1 FSCN3 FSD1 FSHR FTHL17 FTL FUT4 FXR1 FXYD1 FYTTD1 GAA GAB1 GABARAPL2 GABPB1
GABRB3 GAD1 GADL1 GAL3ST4 GALC GALE GALNT7 GALNTL5 GAPDHS GAPVD1 GAREM1 GARIN2 GARIN3 GARIN4 GARNL3 GART GAS1 GASK1A GASK1B GBE1 GBP4 GCC2 GCLC GCNA GCNT7
GDAP1 GDF6 GDF7 GDPD5 GEM GEMIN4 GET4 GFI1 GGA1 GGA3 GGN GGPS1 GIGYF2 GIMAP7 GINM1 GIPC2 GJA9 GK GK2 GKAP1 GLB1 GLCCI1 GLE1 GLG1 GLIPR1L1
GLIPR1L2 GLIS3 GLRX2 GLRX5 GLUD2 GLUL GLYR1 GMCL1 GMEB2 GML GMPS GNA11 GNA12 GNA13 GNAI2 GNAL GNG11 GNG5 GNPDA1 GNPTG GNRHR GNRHR2 GNS GOLGA1 GOLGA5
GOLGA6A GOLGA8F GOLGA8G GOLPH3 GORAB GORASP2 GOSR1 GOT1 GOT1L1 GPAA1 GPAT2 GPAT3 GPATCH11 GPATCH8 GPBP1 GPBP1L1 GPC5 GPCPD1 GPD2 GPHN GPI GPN1 GPR135 GPR137 GPR18
GPR87 GPRC5B GPRC5D GPRIN1 GPS1 GPS2 GPX4 GRAMD1C GRB10 GRB14 GRHL3 GRHPR GRID1 GRK2 GRK4 GRM1 GRPEL1 GRSF1 GSC GSG1 GSN GSTCD GSTM1 GSTM2 GSTM3
GSTM4 GSTO2 GTF2A1L GTF2H2C GTF2H3 GTF2IRD2 GTF3C4 GTPBP2 GTPBP4 GTSF1 GUCA1A GXYLT1 H1-7 H2AC1 H2BC1 H2BW1 H3-3A H3-3B H3-4 H3-5 H3BM72_HUMAN H3BT92_HUMAN H6PD HACD2 HACE1
HACL1 HADHA HARBI1 HARS1 HASPIN HAT1 HAUS1 HAUS6 HAUS7 HBP1 HCCS HCFC2 HDAC11 HDAC2 HDAC4 HDAC5 HDHD2 HDHD5 HEATR9 HECTD1 HELLS HENMT1 HERPUD1 HERPUD2 HEY2
HHAT HHIP HIBADH HIBCH HIC2 HID1 HINFP HIPK1 HIPK2 HIPK4 HK2 HLF HLTF HM13 HMCN2 HMGB1 HMGB4 HMGCL HMX2 HNRNPAB HOMEZ HOOK1 HORMAD1 HORMAD2 HOXB4
HP1BP3 HPD HPS4 HRG HS2ST1 HSD11B1 HSD17B3 HSD3B7 HSDL2 HSF2BP HSF5 HSFX1 HSFX2 HSFY1 HSFY2 HSP90AB1 HSPA13 HSPA14 HSPA4L HSPB7 HSPB9 HSPH1 HTR2A HTR7 HVCN1
HYCC1 HYCC2 HYDIN HYLS1 HYPK ICE2 IDE IDH2 IFFO1 IFT122 IFT172 IFT43 IFT54 IFT56 IFT57 IFT70A IFT74 IFT80 IFT88 IGFBP7 IGFBPL1 IGFN1 IGLL1 IGSF1 IGSF10
IGSF11 IHH IHO1 IKBIP IKBKB IKZF2 IL12RB1 IL13RA2 IL15 IL16 IL17RD IL17RE IL1RAPL1 IL20 IL25 IL37 IL4I1 IL4R IL7R ILKAP IMP3 IMP4 IMPACT INCA1 INCENP
ING1 INHA INHBA INO80 INO80D INPP4A INPP4B INPP5F INSL3 INSL6 INTS1 INTS13 INTS2 INTS3 INTS6 INTS7 INTS8 IPO11 IPO13 IPO5 IPO7 IPO8 IPPK IQCE IQCN
IQGAP2 IQUB IRAG2 IRF2BP1 IRGC ISG15 ISG20L2 ISL1 IST1 ISY1 ISY1-RAB43 ISYNA1 ITGA3 ITGAV ITGB3BP ITPRID2 ITPRIP ITPRIPL1 IVD IVNS1ABP IZUMO1 IZUMO2 IZUMO4 J3QL51_HUMAN JAG1
JAKMIP1 JAKMIP3 JARID2 JAZF1 JHY JPT1 JPT2 JRKL JUN KALRN KANK1 KANSL1 KANSL1L KANSL3 KASH5 KAT2A KAT5 KATNAL2 KATNBL1 KAZN KCMF1 KCND1 KCNE1 KCNIP1 KCNJ13
KCNK6 KCNMA1 KCNMB2 KCNT1 KCTD12 KCTD17 KCTD18 KCTD19 KCTD3 KCTD7 KCTD9 KDELR2 KDM1A KDM2A KDM2B KDM3A KDM4B KDM4C KDM4D KDM5A KEL KHDC3L KHDRBS3 KIAA0319L KIAA0586
KIAA1549 KIAA2013 KIDINS220 KIF18A KIF18B KIF1C KIF20B KIF21A KIF22 KIF24 KIF26A KIF27 KIF2A KIF2B KIF2C KIF3A KIF3B KIF4A KIF6 KIF9 KIFAP3 KIFC3 KIN KLC2 KLF17
KLF5 KLF7 KLHDC10 KLHDC3 KLHL10 KLHL12 KLHL13 KLHL15 KLHL25 KLHL7 KLK11 KLK6 KLRK1 KMT2C KMT5A KMT5B KNL1 KNSTRN KNTC1 KPNA1 KPNA2 KPNA3 KPNA4 KPNA5 KPNB1
KRAS KREMEN2 KRR1 KRT10-AS1 KRT23 KRT33A KRT72 KRT8 KRTAP21-3 KRTAP5-9 KRTAP6-2 KRTCAP2 KRTDAP KSR2 KTN1 L3HYPDH L3MBTL4 LAMB4 LAMP1 LAMP3 LAMP5 LANCL1 LANCL2 LARP1B LARP7
LARS2 LATS2 LBX1 LCA5 LCMT1 LDHAL6B LDHC LDLRAD3 LDLRAD4 LEF1 LEMD1 LEMD3 LETM1 LETM2 LGI4 LHX8 LHX9 LIAS LIAT1 LIG3 LIMS1 LIMS3 LIMS4 LIN7A LIN7B
LIN9 LINC02903 LINC02912 LIPE LIPJ LLGL2 LMBR1L LMBRD2 LMF1 LMLN LMNTD1 LOXHD1 LOXL4 LPAR1 LPAR3 LPAR6 LPCAT4 LPGAT1 LPIN1 LRAT LRCH3 LRGUK LRIT1 LRP10 LRPPRC
LRRC19 LRRC37A LRRC37A3 LRRC37B LRRC3B LRRC41 LRRC46 LRRC52 LRRC55 LRRC8B LRRCC1 LRRFIP2 LRRK2 LRRN1 LRTM2 LRTOMT LRWD1 LSG1 LSM14A LSM14B LSMEM1 LSR LTN1 LUZP1 LUZP4
LY86 LYAR LYPD4 LYPD6 LYPLA1 LYPLA2 LYRM2 LYSMD3 LYZL1 LYZL2 LYZL4 LYZL6 LZTFL1 M1AP MACROD2 MAD1L1 MAD2L1 MADD MAEL MAGEA1 MAGEA11 MAGEA3 MAGEB18 MAGED1 MAGED2
MAGEE1 MAGEH1 MAK MAK16 MALT1 MAMDC2 MAMDC4 MAMLD1 MAMSTR MAN1A1 MAN1B1 MAN2A2 MAN2C1 MANSC1 MAP10 MAP1LC3B MAP1S MAP2K4 MAP2K7 MAP3K12 MAP3K13 MAP3K15 MAP3K2 MAP4K3 MAP4K4
MAP4K5 MAP7D2 MAPK15 MAPKBP1 MARCHF10 MARCHF7 MARCHF8 MARF1 MAST2 MAT2A MATK MATN2 MATR3 MAU2 MB21D2 MBD2 MBD4 MBD6 MBNL1 MBNL3 MBOAT1 MBOAT2 MBTPS1 MCAT MCCC2
MCF2 MCM10 MCM3 MCM4 MCM8 MCMDC2 MCPH1 MCU MDH1B MDM4 MDN1 ME1 MEA1 MED1 MED20 MED22 MED23 MED25 MED29 MED4 MED6 MED8 MEF2B MEF2D MEGF11
MEIS2 MEIS3 MELK MEMO1 MEP1B METTL13 METTL15 METTL23 METTL2B METTL4 MEX3B MFAP3 MFAP3L MFN1 MFN2 MFSD2A MFSD6L MFSD8 MGAT4C MIA2 MIB2 MICAL1 MICAL2 MICAL3 MICU2
MIEF1 MIER1 MIER3 MINDY1 MINDY3 MIOS MIP MIS18A MIS18BP1 MITD1 MKLN1 MKRN1 MLF1 MLF2 MLL4_HUMAN MLLT3 MLLT6 MLST8 MMP2 MMP28 MMS22L MMUT MNS1 MOB2 MOB3B
MOGS MOK MORC1 MORC2 MORC4 MORF4L1 MOSPD2 MOV10 MOV10L1 MPI MPLKIP MPP7 MR1 MRAS MRGPRX3 MRM1 MROH7 MRPL33 MRPL36 MRPL51 MRPS31 MRPS5 MRTFA MRTFB MRTO4
MS4A14 MS4A6E MSH2 MSH4 MSMO1 MSR1 MSTO1 MTA3 MTCH1 MTCL1 MTDH MTFR1 MTFR2 MTG2 MTHFD1L MTHFD2L MTM1 MTMR2 MTMR6 MTMR9 MTNAP1 MTPAP MTR MTRFR MTSS1
MTUS1 MTX1 MTX2 MUC19 MUC4 MXD3 MYB MYBBP1A MYC MYEF2 MYL12A MYL5 MYLK MYNN MYO18A MYO18B MYO1D MYO7A MYO7B MYO9A MYOCD MYOM3 MYOZ3 MYRIP MYT1L
NAA60 NACA NACA2 NAE1 NAGLU NAIP NANOGNB NANOGP1 NANOS1 NANOS2 NAPA NAPB NASP NAT10 NAXD NBEA NBN NBPF11 NBPF3 NBPF4 NBR1 NCAM1 NCAM2 NCAPG2 NCBP1
NCEH1 NCOA1 NCOA2 NCOA6 NCOA7 NCSTN NDE1 NDN NDRG3 NDUFAF3 NECAP2 NEDD1 NEDD4 NEDD4L NEFH NEGR1 NEIL1 NEIL2 NEK10 NEK2 NEK5 NEK8 NELFA NELFE NEMP2
NEU3 NEURL4 NFATC4 NFRKB NFS1 NFX1 NFXL1 NFYA NGRN NHERF2 NHLRC3 NHS NIBAN2 NICN1 NID1 NINL NIPBL NISCH NIT2 NKAP NKIRAS2 NLRC4 NLRP4 NME5 NME9
NMUR1 NOMO2 NOP53 NOS1 NOSTRIN NOTO NOX5 NOXO1 NOXRED1 NPAT NPEPL1 NPFF NPHP4 NPL NPM1 NPNT NPY1R NR2C1 NR2C2 NR4A2 NR6A1 NRBP2 NRDC NSMCE3 NSRP1
NSUN4 NSUN7 NT5C1B NT5C3B NT5DC1 NTMT1 NTRK1 NUB1 NUBPL NUDCD2 NUF2 NUMB NUP107 NUP153 NUP155 NUP160 NUP210 NUP210L NUP214 NUP35 NUP42 NUP43 NUP58 NUP62 NUP85
NUP98 NUS1 NUTM1 NXF2 NXF2B NXF3 NXN NXT2 OBI1 ODAD1 ODAD2 ODAD3 ODAPH ODC1 ODF2 OGFRL1 OGN OLA1 OLFML2B OOSP2 OPA3 OPALIN OPTN OR10A3 OR10A4
OR10AD1 OR10C1 OR10J1 OR10J5 OR10S1 OR13A1 OR13C5 OR1C1 OR1E1 OR1J2 OR1J4 OR1K1 OR1Q1 OR2A5 OR2AG1 OR2AT4 OR2L2 OR2L3 OR2M3 OR2M4 OR2T2 OR2Z1 OR4C13 OR4D1 OR4D5
OR4F6 OR4K1 OR4M1 OR4M2 OR51G1 OR51S1 OR52D1 OR52E8 OR52H1 OR52I2 OR52K1 OR52N5 OR56A4 OR5A1 OR5A2 OR5B2 OR5C1 OR5H1 OR5H14 OR5K1 OR5L2 OR6B1 OR6F1 OR6K2 OR6Q1
OR6V1 OR6X1 OR7A5 OR7C1 OR7D4 OR8B8 OR8D2 OR9A2 OR9A4 OR9K2 ORC3 ORC6 ORMDL3 OSBP2 OSCP1 OSER1 OSGIN2 OSTM1 OTOA OTOG OTUD4 OTUD6A OTUD7B OVGP1 OXCT2
P14 P2RY14 P3H1 P4HA3 PAAF1 PABPC3 PABPC5 PACRG PACSIN2 PAFAH1B2 PAIP2 PALB2 PALD1 PALS2 PAN2 PANK2 PAOX PAPLN PAPOLA PAPOLB PAQR3 PAQR7 PARD3 PARG PARN
PARP11 PARP12 PARPBP PARVG PASD1 PASK PAXBP1 PAXIP1 PBK PBX4 PCBP2 PCDH20 PCDHA8 PCDHB7 PCDHB8 PCDHGA11 PCF11 PCGF5 PCGF6 PCID2 PCIF1 PCM1 PCNP PCNX4 PCP2
PCSK4 PCYT2 PDCD6IP PDE1B PDE4D PDE8A PDE8B PDE9A PDGFB PDGFC PDGFD PDHA2 PDIK1L PDILT PDK3 PDP1 PDP2 PDPR PDSS2 PDXDC1 PDXK PDZD8 PDZRN3 PEG10 PELI1
PELI2 PELO PELP1 PEMT PEX11G PEX12 PEX19 PEX5 PFKFB3 PFKFB4 PFN4 PGAP1 PGAP2 PGAP4 PGK1 PGK2 PGLYRP2 PGM3 PGRMC2 PHACTR4 PHB1 PHC2 PHC3 PHF13 PHF7
PHLDB2 PHLDB3 PHTF2 PIAS2 PIDD1 PIF1 PIGB PIGF PIGL PIGN PIGO PIGP PIGT PIH1D2 PIK3C3 PILRB PIM2 PIP4K2C PIP4P1 PIP5K1B PITPNA PITPNB PITRM1 PIWIL1 PIWIL2
PIWIL4 PKD1L1 PKD1L2 PKD2L1 PKD2L2 PKDREJ PKMYT1 PLA1A PLA2G6 PLAA PLAAT2 PLAAT3 PLAAT4 PLAAT5 PLAC9 PLAGL2 PLAT PLBD2 PLCB1 PLCB2 PLCG1 PLCH1 PLCL2 PLD1 PLEKHA1
PLEKHB2 PLEKHG4 PLEKHH3 PLEKHM2 PLEKHN1 PLK4 PLPP5 PLPP6 PLS1 PLSCR2 PLSCR4 PLXDC1 PLXNA4 PM20D2 PMFBP1 PMP2 PNLDC1 PNMA1 PNMA3 PNMT PNPLA6 PNPLA8 POC1A POC1B POC5
PODN POFUT2 POFUT4 POGLUT3 POGZ POLB POLG POLK POLL POLR1A POLR1B POLR1G POLR2A POM121 POMT1 POMT2 PON2 POPDC1 POU2F3 POU4F2 POU5F2 PP2D1 PPEF1 PPFIBP2 PPIL6
PPIP5K1 PPM1A PPM1E PPM1J PPM1K PPM1N PPP1R12A PPP1R12C PPP1R13L PPP1R2 PPP1R35 PPP1R36 PPP1R42 PPP2R1B PPP2R2C PPP2R2D PPP2R5A PPP2R5C PPP2R5E PPP3CB PPP3CC PPP3R1 PPP3R2 PPP6R1 PPP6R2
PPP6R3 PPT1 PRAME PRDM4 PRDM9 PRDX6 PREPL PRKAA1 PRKACA PRKACB PRKACG PRKAG1 PRKAR1A PRKAR1B PRKAR2A PRKAR2B PRKCH PRKCI PRKD1 PRKD3 PRKG1 PRKN PRKRA PRL PRM1
PRM2 PRMT2IP PRMT5 PRND PRNT PROCA1 PROK1 PROK2 PROKR1 PROKR2 PRORP PRPF38B PRPF40B PRPF6 PRPF8 PRPS1L1 PRPS2 PRR7 PRRC1 PRRC2C PRRT2 PRSS12 PRSS37 PRSS38 PRSS50
PRSS54 PRSS57 PRSS58 PRUNE1 PSAPL1 PSEN2 PSG3 PSIP1 PSMA3 PSMA5 PSMA6 PSMA8 PSMD1 PSMD12 PSMD14 PSMD2 PSMD5 PSMD6 PSMD8 PSTPIP2 PTBP3 PTCHD3 PTGDS PTGES3 PTGR3
PTK2B PTK7 PTMA PTP4A1 PTP4A2 PTPA PTPDC1 PTPN12 PTPN2 PTPN3 PTRH2 PTTG1 PUDP PUF60 PUS1 PUS7L PWWP3B PXDNL PXN PXT1 PXYLP1 Q02387_HUMAN Q96MC4_HUMAN QSOX2 QTRT2
R3HDM2 RAB11FIP3 RAB11FIP4 RAB11FIP5 RAB18 RAB28 RAB2B RAB33B RAB3GAP1 RAB3GAP2 RAB40C RAB5B RAB5C RAB6A RABEP1 RABGEF1 RABL3 RAD1 RAD17 RAD21 RAD23A RAD23B RAD50 RAD51 RAD52
RAD54L RAD9A RAD9B RADIL RAE1 RAG1 RAG2 RAI1 RAI14 RALGAPB RALGPS2 RALY RAN RANBP17 RANBP3 RANBP3L RANBP9 RAP1B RAP2C RAPGEF1 RAPGEF4 RARS2 RASA1 RASA3 RASD1
RASGEF1C RASGRP1 RASSF8 RB1 RBAK RBBP5 RBBP8 RBL1 RBL2 RBM10 RBM14-RBM4 RBM15 RBM17 RBM19 RBM26 RBM33 RBM34 RBM4 RBM46 RBM48 RBM5 RBM7 RBMX RBMXL2 RBMXL3
RBMY1A1 RBMY1D RBMY1F RBMY1J RBPJ RBSN RBX1 RC3H1 RCAN3 RCBTB1 RCBTB2 RCC1 RCC1L RCOR3 REC114 RECQL5 REEP1 REEP6 REG3G REP15 REST RETREG2 RETSAT REV1 REV3L
REXO4 RFC1 RFC4 RFESD RFFL RFPL4B RFWD3 RFX1 RFX2 RFX3 RFX4 RFX5 RFX6 RFX7 RFXAP RGL2 RGL4 RGMA RGPD1 RGPD2 RGPD5 RGPD6 RGS11 RGS19 RGS22
RGS3 RGS7 RGSL1 RHBDD1 RHBDL2 RHEB RHEBL1 RHOBTB1 RHOT1 RHOXF1 RHOXF2 RHPN2 RIC1 RIC8B RIF1 RIGI RILP RIMKLB RINT1 RIPOR1 RIPPLY3 RLIG1 RMDN2 RMI1 RMI2
RMND1 RMP64 RNASE1 RNASE11 RNASEH2B RNF113B RNF114 RNF123 RNF125 RNF133 RNF138 RNF144B RNF145 RNF146 RNF148 RNF168 RNF17 RNF182 RNF185 RNF19A RNF212 RNF217 RNF32 RNF38 RNF4
RNF44 RNF6 RNFT1 RNFT2 RNH1 RNPC3 RO60 ROPN1 ROPN1B ROPN1L RORA RPAP1 RPGRIP1L RPL10L RPL13A RPL15 RPL17 RPL21 RPL22L1 RPL26 RPL3 RPL36A RPL37A RPP38 RPS10
RPS12 RPS20 RPS23 RPS3 RPS6 RPS6KA1 RPS6KC1 RPS6KL1 RPTOR RRP1 RRP15 RRP1B RSBN1 RSPH1 RSPH6A RSPH9 RSPO2 RTCB RTEL1 RTKN2 RTN4 RTTN RUFY3 RUNDC3A RUVBL2
RXFP4 S100Z S1PR3 SACK1H SACM1L SAMD9 SAP130 SARS1 SASH3 SATL1 SAXO1 SAXO4 SAXO6 SAYSD1 SBNO2 SCAF4 SCAF8 SCAND3 SCAPER SCARF1 SCEL SCML2 SCML4 SCNN1B SCNN1D
SCUBE3 SCYL1 SCYL3 SDC2 SDCCAG8 SDF2L1 SDK2 SEC13 SEC14L1 SEC16A SEC16B SEC23A SEC31A SEC31B SEC61A2 SEC63 SECISBP2 SECISBP2L SEL1L2 SELENBP1 SELENOW SEMA3C SEMA3D SENP1 SENP5
SENP6 SEPSECS SEPTIN10 SEPTIN11 SEPTIN12 SEPTIN14 SEPTIN2 SEPTIN4 SEPTIN6 SERAC1 SERHL2 SERINC1 SERP1 SERPINA5 SERPINB6 SERPINB9 SERPINE2 SERPINH1 SESN2 SET SETD2 SETD3 SETD4 SETD9 SETDB2
SETX SF3B2 SF3B3 SFI1 SFMBT1 SFRP4 SGCE SGMS1 SGMS2 SGO2 SGPL1 SGSH SGSM2 SH2D3C SH2D6 SH3D19 SH3RF2 SH3YL1 SHARPIN SHB SHBG SHC4 SHCBP1 SHISA2 SHISAL2A
SHMT1 SHOC2 SHPK SHTN1 SIAE SIAH1 SIGLECL1 SIK1 SIK3 SIMC1 SIN3A SIPA1L2 SIRAL2 SIRPD SIRT1 SIRT2 SIRT3 SIRT4 SIRT5 SIRT7 SKA3 SKAP2 SLAMF1 SLC10A1 SLC10A6
SLC12A4 SLC12A6 SLC12A7 SLC14A2 SLC16A1 SLC16A10 SLC16A7 SLC16A9 SLC19A1 SLC19A2 SLC1A6 SLC22A14 SLC22A16 SLC24A4 SLC25A1 SLC25A2 SLC25A24 SLC25A30 SLC25A31 SLC25A32 SLC25A33 SLC25A35 SLC25A36 SLC25A39 SLC26A9
SLC27A3 SLC2A14 SLC2A4RG SLC2A8 SLC30A3 SLC30A4 SLC30A9 SLC31A1 SLC35A5 SLC35F2 SLC35G3 SLC36A1 SLC36A2 SLC36A3 SLC38A12 SLC38A9 SLC39A10 SLC39A13 SLC40A1 SLC41A1 SLC41A2 SLC41A3 SLC44A2 SLC44A5 SLC45A4
SLC46A2 SLC46A3 SLC4A10 SLC4A3 SLC4A9 SLC60A2 SLC61A1 SLC66A2 SLC66A3 SLC6A16 SLC6A2 SLC6A8 SLC7A7 SLC8A2 SLC9B1 SLC9B2 SLC9C1 SLC9C2 SLCO3A1 SLCO6A1 SLF1 SLF2 SLFNL1 SLIT3 SLK
SLTM SMAP1 SMARCA5 SMARCAD1 SMARCAL1 SMARCC1 SMARCE1 SMC1B SMC4 SMC6 SMCHD1 SMCP SMG5 SMG6 SMG7 SMG8 SMIM12 SMIM20 SMNDC1 SMOC2 SMPD1 SMPD4 SMURF1 SMYD2 SMYD3
SNAI1 SNAP23 SNAP91 SNCAIP SNIP1 SNN SNRNP27 SNRNP48 SNRNP70 SNTA1 SNW1 SNX1 SNX10 SNX11 SNX14 SNX17 SNX31 SOCS5 SOD2 SOFU1 SOHLH1 SOHLH2 SOS1 SOSTDC1 SOX30
SOX5 SOX6 SOX9 SP1 SPA17 SPACA1 SPACA3 SPACA4 SPACA5B SPACA7 SPACA9 SPACDR SPAG1 SPAG11A SPAG11B SPAG16 SPAG17 SPAG5 SPAG6 SPAG8 SPAG9 SPAM1 SPANXA2 SPANXB1 SPANXC
SPANXD SPATA16 SPATA17 SPATA18 SPATA19 SPATA2 SPATA20 SPATA21 SPATA22 SPATA31A3 SPATA31A7 SPATA31B1P SPATA31D1 SPATA31E1 SPATA31F1 SPATA31H1 SPATA32 SPATA33 SPATA4 SPATA6 SPATA7 SPATA9 SPATC1 SPATS2 SPCS2
SPDYE1 SPDYE2 SPDYE3 SPECC1 SPEF1 SPEF2 SPEM2 SPG11 SPHK1 SPINK2 SPIRE1 SPMAP2 SPMIP4 SPMIP6 SPMIP9 SPO11 SPOCD1 SPOCK1 SPOUT1 SPPL2C SPPL3 SPRTN SPSB3 SPZ1 SRCAP
SREK1 SRP19 SRPK3 SRRM1 SRRM2 SRRT SRSF1 SRSF12 SRSF2 SRSF5 SS18L1 SSMEM1 SSNA1 SSPN SSR2 SSUH2 SSX2B SSX2IP SSX3 ST13 ST7 ST7L ST8SIA6 STAG3 STAM2
STARD5 STARD9 STAT1 STAT4 STIP1 STK10 STK25 STK31 STK33 STK36 STK39 STK40 STKLD1 STMN1 STOML1 STPG1 STRA6 STRBP STRN4 STX2 STX4 STXBP3 SUCLA2 SUCLG2 SUCO
SUFU SUGP1 SUGP2 SULT4A1 SUMF1 SUMO2 SUN1 SUN3 SUN5 SUPT16H SUPT20H SUPT3H SUPT4H1 SUPT6H SUPV3L1 SUSD3 SUV39H2 SV2B SYCE1 SYCE2 SYCE3 SYCP1 SYCP2 SYCP2L SYCP3
SYNE1 SYNE2 SYNJ2 SYPL1 SYPL2 SYT16 SYT8 SYTL2 SZT2 TAB2 TAC1 TACC1 TACC2 TADA2A TADA3 TAF11 TAF15 TAF1L TAF5 TAF6L TAF7L TAF8 TAF9 TAOK2 TAPT1
TARDBP TARM1 TARS1 TASOR TASOR2 TAX1BP1 TBATA TBC1D10B TBC1D13 TBC1D14 TBC1D15 TBC1D22A TBC1D26 TBC1D3 TBC1D32 TBC1D3B TBC1D3F TBC1D3G TBC1D4 TBC1D5 TBC1D7 TBCD TBCE TBK1 TBPL1
TBX1 TBX21 TC2N TCP1 TCP10L TCP10L2 TCP10L3 TCP11 TCTN1 TCTN3 TDRD1 TDRD10 TDRD12 TDRD3 TDRD5 TDRD6 TDRD7 TDRD9 TDRP TEAD2 TECPR1 TEKT1 TEKT2 TEKT3 TEKT4
TEKT5 TEKTL1 TELO2 TENT4B TERB1 TESK2 TESMIN TEX10 TEX101 TEX11 TEX12 TEX13A TEX14 TEX15 TEX19 TEX28 TEX28P1 TEX28P2 TEX35 TEX38 TFDP2 TFG TFIP11 TGFB1I1 TGIF2LX
TGIF2LY THAP6 THAP8 THBS1 THBS2 THEMIS2 THOC2 THOC6 THOC7 THOP1 THPO THRA THRB THUMPD3 TIAM2 TICAM1 TIGD4 TIMM17A TIMM23 TIMM8B TIPARP TJAP1 TJP2 TJP3 TK2
TKTL1 TKTL2 TLCD3B TLCD5 TLE3 TLE4 TLE5 TLK1 TLK2 TLR3 TLR7 TM2D1 TM2D2 TM4SF19 TMBIM6 TMC1 TMC2 TMC5 TMCO5A TMED5 TMEM106A TMEM107 TMEM117 TMEM127 TMEM132B
TMEM132C TMEM135 TMEM161B TMEM163 TMEM167A TMEM167B TMEM18 TMEM185A TMEM200B TMEM209 TMEM217 TMEM220 TMEM234 TMEM239 TMEM245 TMEM25 TMEM266 TMEM31 TMEM42 TMEM63B TMEM63C TMEM64 TMEM67 TMEM78 TMEM97
TMOD3 TMPPE TMPRSS12 TMPRSS2 TMTC1 TNFAIP3 TNFRSF8 TNFSF4 TNKS TNKS2 TNP1 TNRC6B TNS2 TOLLIP TOM1L2 TOMM40 TOP1MT TOP3A TOPAZ1 TOPBP1 TP53BP2 TP53I11 TP53INP2 TP53TG3 TP53TG3B
TP53TG3C TP53TG5 TP73 TPCN2 TPGS2 TPK1 TPM4 TPP2 TPRKB TPRX1 TPTE TPTE2 TPX2 TRAF5 TRAF6 TRAPPC11 TRAPPC8 TREX1 TRIM11 TRIM14 TRIM17 TRIM22 TRIM24 TRIM34 TRIM36
TRIM37 TRIM42 TRIM45 TRIM49 TRIM49C TRIM6 TRIM60 TRIM61 TRIM69 TRIML1 TRIML2 TRMT10A TRMT1L TRMT44 TRMT61A TRPC6 TRPV1 TRUB1 TRUB2 TSACC TSC1 TSC22D1 TSEN15 TSGA10 TSHZ2
TSHZ3 TSLP TSNAX TSPAN1 TSPAN5 TSPY1 TSPYL1 TSPYL2 TSPYL4 TSPYL5 TSPYL6 TSSK1B TSSK2 TSSK3 TSSK4 TTBK1 TTBK2 TTC17 TTC21A TTC21B TTC23L TTC28 TTC3 TTC7A TTC8
TTI1 TTI2 TTK TTLL1 TTLL10 TTLL2 TTLL3 TTLL4 TTLL5 TTLL7 TTLL9 TUBA3C TUBA3D TUBA3E TUBE1 TUBG1 TUBGCP3 TUBGCP5 TULP2 TUT1 TVP23C TWF1 TWF2 TWSG1 TXNDC16
TXNDC2 TXNDC9 TXNRD1 TXNRD2 TYRO3 TYW3 UAP1 UBA2 UBAP1 UBAP2 UBE2D2 UBE2D3 UBE2L3 UBE2R2 UBE3A UBE3D UBE4B UBL3 UBL4B UBN2 UBR2 UBR3 UBR7 UBTF UBXN11
UBXN7 UEVLD UFL1 UFSP1 UGCG UGGT2 UGT3A1 UGT8 UHMK1 UHRF2 UIMC1 ULBP1 ULBP3 ULK2 ULK3 ULK4 UMODL1 UNC119 UNC45A UNC50 UNC5B UNC80 UNK UPF2 URI1
USF1 USO1 USP1 USP12 USP13 USP16 USP19 USP2 USP21 USP26 USP32 USP34 USP36 USP37 USP38 USP40 USP43 USP44 USP46 USP47 USP6NL USP7 USP8 USP9X USP9Y
USPL1 UTP15 VAMP2 VARS1 VARS2 VASH2 VCPIP1 VCPKMT VEZT VIM VIRMA VPREB3 VPS13A VPS35 VPS35L VPS39 VPS41 VPS4B VPS50 VPS51 VPS54 VPS8 VRK2 VRK3 VSIG1
VSIG10 VSNL1 VWA5B1 WAC WASF1 WASF2 WASHC3 WASHC4 WBP2NL WBP4 WDR13 WDR24 WDR26 WDR35 WDR41 WDR44 WDR45 WDR45B WDR47 WDR48 WDR6 WDR62 WDR74 WDR75 WDR93
WDSUB1 WEE1 WFDC11 WHRN WIPF2 WIPI1 WIPI2 WNT1 WNT2 WSCD2 WT1 WWP1 WWP2 XAF1 XIRP2 XK XKR3 XKR9 XPC XPNPEP3 XPO1 XPO5 XPO6 XPO7 XPR1
XRCC2 XRN1 XRN2 XRRA1 XYLB YOD1 YPEL1 YQ013_HUMAN YTHDF1 YTHDF2 YWHAZ ZBBX ZBTB10 ZBTB14 ZBTB17 ZBTB21 ZBTB26 ZBTB32 ZBTB33 ZBTB35 ZBTB37 ZBTB39 ZBTB44 ZBTB47 ZBTB6
ZBTB8B ZC2HC1C ZC3H13 ZC3H14 ZC3H18 ZCCHC13 ZCCHC14 ZCCHC17 ZCCHC4 ZCCHC8 ZCWPW1 ZDHHC13 ZDHHC17 ZDHHC19 ZDHHC20 ZDHHC21 ZDHHC23 ZDHHC3 ZDHHC4 ZER1 ZFAND4 ZFP28 ZFP41 ZFP42 ZFP69
ZFP90 ZFP91 ZFR ZFX ZFY ZFYVE27 ZFYVE9 ZGRF1 ZHX3 ZKSCAN3 ZKSCAN8 ZMAT2 ZMPSTE24 ZMYM2 ZMYM6 ZMYND10 ZMYND12 ZMYND15 ZMYND8 ZNF10 ZNF100 ZNF106 ZNF107 ZNF133 ZNF135
ZNF140 ZNF160 ZNF165 ZNF169 ZNF177 ZNF181 ZNF182 ZNF184 ZNF19 ZNF202 ZNF219 ZNF221 ZNF223 ZNF225 ZNF227 ZNF230 ZNF233 ZNF24 ZNF25 ZNF254 ZNF257 ZNF264 ZNF266 ZNF267 ZNF275
ZNF280C ZNF284 ZNF300 ZNF302 ZNF318 ZNF324B ZNF326 ZNF329 ZNF331 ZNF333 ZNF334 ZNF345 ZNF346 ZNF347 ZNF383 ZNF384 ZNF385B ZNF395 ZNF398 ZNF415 ZNF419 ZNF420 ZNF431 ZNF433 ZNF436
ZNF439 ZNF443 ZNF451 ZNF454 ZNF473 ZNF474 ZNF479 ZNF480 ZNF487 ZNF490 ZNF501 ZNF502 ZNF507 ZNF510 ZNF511 ZNF512 ZNF512B ZNF513 ZNF518B ZNF532 ZNF541 ZNF543 ZNF546 ZNF547 ZNF548
ZNF550 ZNF551 ZNF555 ZNF564 ZNF565 ZNF568 ZNF571 ZNF575 ZNF586 ZNF595 ZNF596 ZNF599 ZNF606 ZNF607 ZNF608 ZNF610 ZNF611 ZNF618 ZNF626 ZNF638 ZNF652 ZNF653 ZNF658 ZNF667 ZNF672
ZNF676 ZNF677 ZNF678 ZNF679 ZNF680 ZNF683 ZNF687 ZNF688 ZNF692 ZNF700 ZNF701 ZNF704 ZNF705A ZNF705B ZNF709 ZNF711 ZNF714 ZNF724 ZNF726 ZNF730 ZNF732 ZNF736 ZNF738 ZNF746 ZNF77
ZNF772 ZNF782 ZNF785 ZNF8 ZNF816 ZNF829 ZNF839 ZNF84 ZNF841 ZNF846 ZNF92 ZNF93 ZNG1E ZNHIT6 ZNRF1 ZNRF4 ZPBP ZPBP2 ZPLD1 ZRANB1 ZRANB3 ZSCAN2 ZSCAN21 ZSCAN29 ZSCAN31
ZSCAN5A ZSWIM2 ZSWIM3 ZWILCH ZXDC

Term: testis
A typically paired male reproductive gland that produces sperm and that in most mammals is contained within the scrotum at sexual maturity.
Identifier: BTO:0001363
Parent terms: is a male reproductive gland; is a gonad; is a internal male genital organ
